Organism: Homo sapiens
Source: Enrichr library huMAP
Set type: proteins that physically interact with the named protein or belong to its complex
Resource: http://proteincomplexes.org/

Genes (13):
- ACADVL (acyl-CoA dehydrogenase very long chain)
- ATP2A2 (ATPase sarcoplasmic/endoplasmic reticulum Ca2+ transporting 2)
- ATP5F1A (ATP synthase F1 subunit alpha)
- ATP5F1C (ATP synthase F1 subunit gamma)
- ATP5F1D (ATP synthase F1 subunit delta)
- ATP5MF (ATP synthase membrane subunit f)
- ATP5MG (ATP synthase membrane subunit g)
- ATP5PB (ATP synthase peripheral stalk-membrane subunit b)
- ATP5PD (ATP synthase peripheral stalk subunit d)
- ATP5PO (ATP synthase peripheral stalk subunit OSCP)
- SLC25A4 (solute carrier family 25 member 4)
- SLC25A5 (solute carrier family 25 member 5)
- SUMO4 (small ubiquitin like modifier 4)

Set: ATP5B
